Pathway: gamma-Glutamyltransferase Deficiency
Species: Homo sapiens
Database: PathWhiz, Enrichment Map gene sets
Identifier: PW000110

Genes (11):
ANPEP, CASP7, GCLC, GCLM, GGCT, GGT6, GPX1, GSR, GSS, GSTO2, OPLAH
